Calcipotriene-Down Sars-Cov-2-S3-2
Homo sapiens, Enrichr library Enrichr Users Contributed Lists 2020

Set type: gene lists contributed by users
Resource: https://maayanlab.cloud/Enrichr

Up-regulated or higher (27):
- PPP1R15A (protein phosphatase 1 regulatory subunit 15A)
- FLII (FLII actin remodeling protein)
- RHOF (ras homolog family member F, filopodia associated)
- ICAM1 (intercellular adhesion molecule 1)
- DUSP1 (dual specificity phosphatase 1)
- BMP2 (bone morphogenetic protein 2)
- TNFAIP1 (TNF alpha induced protein 1)
- STK25 (serine/threonine kinase 25)
- FSTL3 (follistatin like 3)
- LDLR (low density lipoprotein receptor)
- RRP9 (ribosomal RNA processing 9, U3 small nucleolar RNA binding protein)
- CDC42EP2 (CDC42 effector protein 2)
- STAP2 (signal transducing adaptor family member 2)
- CDC34 (cell division cycle 34, ubiquitin conjugating enzyme)
- B4GALT2 (beta-1,4-galactosyltransferase 2)
- EPHA2 (EPH receptor A2)
- TGM2 (transglutaminase 2)
- BCL3 (BCL3 transcription coactivator)
- NUAK2 (NUAK family kinase 2)
- SRM (spermidine synthase)
- FAM50A (family with sequence similarity 50 member A)
- RHOC (ras homolog family member C)
- ACTN1 (actinin alpha 1)
- MRPL12 (mitochondrial ribosomal protein L12)
- PPP2R1A (protein phosphatase 2 scaffold subunit Aalpha)
- NFKBIA (NFKB inhibitor alpha)
- USB1 (U6 snRNA biogenesis phosphodiesterase 1)
